Organism: Candida dubliniensis CD36
Source: Gene Ontology annotations
Aspect: biological process
Evidence codes: IEA electronic annotation

Genes annotated directly (1):
- RSP5 (NEDD4 family E3 ubiquitin-protein ligase): acts upstream of or within, IEA

GO term: negative regulation of uracil import across plasma membrane
Any process that stops, prevents or reduces the frequency, rate or extent of uracil import across plasma membrane.
Identifier: GO:1905530
Parent terms: is a negative regulation of transmembrane transport; is a regulation of uracil import across plasma membrane
Regulates: negatively regulates uracil import across plasma membrane
